# Isw1 complex

Organism: Arabidopsis thaliana
Source: Gene Ontology annotations
Aspect: cellular component
Evidence codes: IPI physical interaction

A protein complex that contains an Isw1 subunit from the ISWI-family of ATPases and acts to modify chromatin structure.

Genes annotated directly (1):
- FHA2 (SMAD/FHA domain-containing protein): part of, IPI with HB-1, RLT2 PMID:32396248

Identifier: GO:0016587
Parent terms: is a ISWI-type complex
